Organism: Caenorhabditis elegans
Source: WormEnrichr library RNAi Phenotypes WormBase 2018
Set type: genes associated with a phenotype

Genes (12):
- cdk-8 (Cyclin-dependent kinase 8)
- cki-1 (Cyclin-dependent kinase inhibitor 1)
- dpy-22 (Mediator of RNA polymerase II transcription subunit 12)
- lin-35 (Retinoblastoma-like protein homolog lin-35)
- lip-1 (Dual specificity protein phosphatase lip-1)
- pop-1 (Protein pop-1)
- sli-1 (E3 ubiquitin-protein ligase CBL)
- sop-3 (Mediator complex subunit 1;Mediator of RNA polymerase II transcription subunit 1.1)
- sur-5 (Acetoacetyl-CoA synthetase)
- sys-1 (Beta-catenin homolog sys-1)
- Y48G8AL.15 (nucleoside-diphosphate kinase)
- Y65B4BL.6 ((Na+)-NQR maturation NqrM)

Gene list: extra cell division postembryonic WBPhenotype:0000358
